2'-deoxyribonucleotide biosynthetic process
Pseudomonas aeruginosa PAO1, Gene Ontology annotations

The chemical reactions and pathways resulting in the formation of a 2'-deoxyribonucleotide, a compound consisting of 2'-deoxyribonucleoside (a base linked to a 2'-deoxyribose sugar) esterified with a phosphate group at either the 3' or 5'-hydroxyl group of the sugar.

Identifier: GO:0009265
Synonyms: 2'-deoxyribonucleotide anabolism; 2'-deoxyribonucleotide biosynthesis; 2'-deoxyribonucleotide formation; 2'-deoxyribonucleotide synthesis
Parent terms: is a nucleotide biosynthetic process; is a 2'-deoxyribonucleotide metabolic process; is a deoxyribose phosphate biosynthetic process
Child terms with annotated genes: deoxyribonucleoside triphosphate biosynthetic process (3); pyrimidine deoxyribonucleotide biosynthetic process (4)
Aspect: biological process
Evidence codes: IBA biological aspect of ancestor

Genes annotated directly (1):
- nrdD (anaerobic ribonucleoside triphosphate reductase): involved in, IBA

Further genes annotated to more specific terms (4):
dut PA3480 thyA tmk
